Disease: Metabolic Side Effects of Drugs and Substances
Species: Homo sapiens
Database: Rat Genome Database disease ontology annotations
Description: Specific effects of drugs and substances on metabolic pathways such as those occurring through the CYTOCHROME P-450 ENZYME SYSTEM. These include effects that often result in DRUG INTERACTIONS; FOOD-DRUG INTERACTIONS; and HERB-DRUG INTERACTIONS.
Identifier: DOID:9007639
Synonyms: Drug Effects on Metabolism; Metabolic Side Effects of Drugs; Metabolic Side Effects of Substances; Substance Effects on Metabolism
Parent terms: is a Drug-Related Side Effects and Adverse Reactions
Evidence codes: IAGP association of genotype and phenotype; ISO sequence orthology

Genes annotated directly (6):
- CYP2B6 (cytochrome P450 family 2 subfamily B member 6): susceptibility, IAGP PMID:27289271
- NPPA (natriuretic peptide A): ISO PMID:25687613
- CYP1A1 (cytochrome P450 family 1 subfamily A member 1): ISO PMID:25687613
- CYP1A2 (cytochrome P450 family 1 subfamily A member 2): ISO PMID:12688525; ISO PMID:25687613 | treatment, ISO PMID:16520233
- NPPB (natriuretic peptide B): ISO PMID:25687613
- MYH7 (myosin heavy chain 7): ISO PMID:25687613
